# antigen processing and presentation of endogenous peptide antigen via MHC class Ib via ER pathway, TAP-dependent

Organism: Canis lupus familiaris
Source: Gene Ontology annotations
Aspect: biological process
Evidence codes: IEA electronic annotation

The process in which an antigen-presenting cell expresses a peptide antigen of endogenous origin on its cell surface in association with an MHC class Ib protein complex following intracellular transport via a TAP (transporter associated with antigen processing) pathway. The peptide is typically a fragment of a larger endogenous protein which has been degraded within the cell and is dependent on TAP transport from the cytosol to ER for association with the MHC class Ib molecule. Class Ib here refers to non-classical class I molecules, such as those of the HLA-E gene family.

Genes annotated directly (1):
- TAP2 (transporter 2, ATP binding cassette subfamily B member): involved in, IEA

Identifier: GO:0002489
Synonyms: endogenous peptide antigen processing and presentation via MHC class Ib via ER pathway, TAP-dependent; TAP-dependent antigen processing and presentation of endogenous peptide antigen via MHC class Ib via ER pathway; TAP-dependent endogenous peptide antigen processing and presentation via MHC class Ib via ER pathway
Parent terms: is a antigen processing and presentation of endogenous peptide antigen via MHC class Ib via ER pathway
